Curated Gene Ontology annotations of one organism
Evidence codes: ISS sequence or structural similarity

ATP hydrolysis activity (molecular function, GO:0016887)
- Q00214 (Actin, muscle): enables, ISS
- Q00215 (Actin, cytoplasmic): enables, ISS

Organism: Styela plicata
